Organism: Xenopus tropicalis
Source: Xenbase phenotype annotations

Genes whose perturbation gives this phenotype (1):
- rasip1 (Ras interacting protein 1): morpholino injection PMID:19272373

Phenotype: decreased size of the vascular plexus
An abnormal reduction in the size of the vascular plexus.
Identifier: XPO:0128534
Synonyms: abnormally small vascular plexus
